Gene group: RAG transposon derived genes
Species: Homo sapiens
Database: HGNC gene groups
Description: The RAG1 and RAG2 genes have been derived from a RAG transposon related to Transib DNA transposons approx. 500–600 million years ago . References: PMID:30971819, PMID:33407840.
Identifier: HGNC group 3473
Parent terms: subgroup of DNA transposon derived genes

Members (2):
- RAG1 (recombination activating 1)
- RAG2 (recombination activating 2)
